Disease: cortisone reductase deficiency
Species: Xenopus laevis
Database: Alliance of Genome Resources disease annotations
Description: An endocrine system disease characterized by failure to regenerate the active glucocorticoid cortisol from cortisone resulting in adrenal hyperandrogenism.
Identifier: DOID:0090139
Synonyms: 11-beta-hydroxysteroid dehydrogenase, type i, deficiency of; adrenal androgen excess; adrenal hyperandrogenism; CORTRD
Parent terms: is a hyperandrogenism; is a steroid inherited metabolic disorder; is a Hirsutism
Child terms with annotated genes: cortisone reductase deficiency 2 (2); cortisone reductase deficiency 1 (2)
Evidence codes: IEA electronic annotation

Associated genes (4):
- hsd11b1.S (hydroxysteroid (11-beta) dehydrogenase 1 S homeolog): implicated via orthology, IEA based on HSD11B1 (Hsa)
- hsd11b1.L (hydroxysteroid (11-beta) dehydrogenase 1 L homeolog): implicated via orthology, IEA based on HSD11B1 (Hsa)
- h6pd.S (hexose-6-phosphate dehydrogenase (glucose 1-dehydrogenase) S homeolog): implicated via orthology, IEA based on H6PD (Hsa)
- h6pd.L (hexose-6-phosphate dehydrogenase (glucose 1-dehydrogenase) L homeolog): implicated via orthology, IEA based on H6PD (Hsa)
